Organism: Rattus norvegicus
Source: Alliance of Genome Resources disease annotations
Evidence codes: IEA electronic annotation

Associated genes (1):
- Cav3 (caveolin 3): implicated via orthology, IEA based on CAV3 (Hsa), Cav3 (Mmu)

Disease: rippling muscle disease 2
A muscle tissue disease characterized by mechanically triggered contractions of skeletal muscle and that has material basis in mutation in the caveolin-3 gene (CAV3) on chromosome 3p25.
Identifier: DOID:0060255
Synonyms: autosomal dominant limb-girdle muscular dystrophy type 1C; caveolinopathy; LGMD1C; limb-girdle muscular dystrophy due to caveolin-3 deficiency; limb-girdle muscular dystrophy type 1C; limb-girdle muscular dystrophy type 1C, autosomal recessive
Parent terms: is a autosomal dominant limb-girdle muscular dystrophy
